Suppression of apoptosis
Homo sapiens, Harmonizome dataset Reactome Pathways 2024

Link: https://reactome.org/PathwayBrowser/#/R-HSA-9635465
Set type: pathway
Association: protein-pathway associations from curated pathways
Measurement: association by literature curation

Genes (7):
- GSK3A (glycogen synthase kinase 3 alpha)
- CTSG (cathepsin G)
- SFPQ (splicing factor proline and glutamine rich)
- TRIM27 (tripartite motif containing 27)
- MAPK1 (mitogen-activated protein kinase 1)
- MAPK3 (mitogen-activated protein kinase 3)
- RNF213 (ring finger protein 213)
